Organism: Rattus norvegicus
Source: miEAA, GO Annotations indirect mature

microRNAs (1):
rno-miR-141-3p

microRNA set: translation regulator activity, nucleic acid binding (GO:0090079)
